Set: hsa-miR-3605-5p
Species: Homo sapiens
Database: Harmonizome dataset TargetScan Predicted Conserved microRNA Targets
Link: http://www.targetscan.org/cgi-bin/targetscan/vert_70/targetscan.cgi?mirg=hsa-miR-3605-5p
Set type: microRNA
Association: target gene-microRNA associations predicted using conserved miRNA seed sequences
Measurement: association by computational motif search

Genes (146):
TSHZ2 ESRP1 CYP19A1 ATN1 NRG3 PPM1A NAGK PLCG1 KIAA0408 RUNX1T1 MEGF10 CHRM1 MSTO1 TMEM41B SRPK2 ABLIM2 ABAT NMT1 KLHDC8B SYT1 ATP5F1C CFAP92 PPP2R5D CX3CL1 TXLNG
TRPM6 ERCC6L2 TAOK2 MAGED2 CAMK2N2 HMGA1 NRSN1 CD93 BCL2L11 RASSF3 DYRK1B SPATS2L PPP2R3A FRAT2 IKZF4 MDGA1 MEX3C SIGLEC1 DUSP16 FAM180A AIF1L NOVA1 MAP3K3 RARA ATP10B
HS3ST2 NSD2 CCM2L KLHL29 R3HDM2 PIP4K2B NALF2 CALCOCO1 PRTG HNRNPC HOXC10 SETD7 ST8SIA5 ARL4D PLET1 GPRC5B PHF14 GGA2 CALCR GABRB3 HAPSTR1 IDE SMG6 KCNAB2 POU2F2
SLC16A2 NKX3-1 STXBP1 ZNF76 FNDC4 PLXNA1 NEO1 MORF4L2 JAZF1 PTPRO SYNGAP1 HNRNPU DCUN1D1 PRRT2 CALU NRK DDX3X CBX5 CNOT6 MTUS2 CYLD SPSB1 REPIN1 MLLT6 SORT1
FAM53C CYP8B1 TEAD1 FBXO45 TFCP2L1 PTPN1 PAX6 CUX1 YPEL2 EPHA8 BRWD3 TECPR2 C11orf58 SLC6A17 RAB5B TRIM44 SESTD1 RETREG3 DUSP26 MIDEAS RASSF8 MTCL3 RETREG2 SYNCRIP NMNAT2
CCDC120 RASGRF1 ITPRIPL2 ILRUN HIP1 TMOD2 RAB6B SOBP CYB561D1 SLC31A1 PURB POU2F1 HYCC2 MCTS1 SMPD3 CNOT6L UBN2 TAOK1 SBNO1 SLC25A53 PRRC2B
